Organism: Homo sapiens
Source: PanelApp Australia gene panels (green: diagnostic grade; amber: borderline; red: low evidence)

Genes on the panel (68):
- ABCA12 (ATP binding cassette subfamily A member 12): green, (biallelic; Ichthyosis, congenital, autosomal recessive 4A (MIM#601277); Ichthyosis, congenital, autosomal recessive 4B (harlequin) (MIM#242500)) PMID:31168818 PMID:19664001
- ABHD5 (abhydrolase domain containing 5, lysophosphatidic acid acyltransferase): green, (biallelic; Chanarin-Dorfman syndrome	MIM#275630; neutral lipid storage disease with ichthyosis) PMID:30795549
- ALDH3A2 (aldehyde dehydrogenase 3 family member A2): green, (biallelic; Sjogren-Larsson syndrome MIM#270200; spasticity) PMID:31273323
- ALOX12B (arachidonate 12-lipoxygenase, 12R type): green, (biallelic; Ichthyosis, congenital, autosomal recessive 2, MIM# 242100) PMID:16116617 PMID:11773004
- ALOXE3 (arachidonate epidermal lipoxygenase 3): green, (biallelic; Ichthyosis, congenital, autosomal recessive 3, MIM#606545) PMID:16116617 PMID:31046801
- AP1B1 (adaptor related protein complex 1 subunit beta 1): green, (biallelic; Intellectual disability; enteropathy) PMID:31630788 PMID:31630791
- AP1S1 (adaptor related protein complex 1 subunit sigma 1): green, (biallelic; MEDNIK syndrome (MIM#609313)) PMID:19057675 PMID:23423674
- ASPRV1 (aspartic peptidase retroviral like 1): green, (monoallelic; Ichthyosis, lamellar, autosomal dominant, MIM# 146750; palmoplantar keratoderma)
- CASP14 (caspase 14): amber, (biallelic; Ichthyosis, congenital, autosomal recessive 12 MIM#617320) PMID:27494380 PMID:23014340
- CDSN (corneodesmosin): green, (biallelic; Peeling skin syndrome 1	MIM#270300; ichthyosiform erythroderma) PMID:24794518 PMID:18436651
- CERS3 (ceramide synthase 3): green, (biallelic; Ichthyosis, congenital, autosomal recessive 9, MIM# 615023) PMID:23754960 PMID:23549421
- CLDN1 (claudin 1): green, (biallelic; Ichthyosis, leukocyte vacuoles, alopecia, and sclerosing cholangitis MIM#607626) PMID:12164927 PMID:11889141
- CLDN10 (claudin 10): green, (biallelic; HELIX syndrome MIM#617671; hypohidrosis, electrolyte imbalance, lacrimal gland dysfunction, ichthyosis, and xerostomia (HELIX))
- CSTA (cystatin A): green, (biallelic; Peeling skin syndrome 4 MIM#607936; exfoliative ichthyosis) PMID:21944047 PMID:23534700
- CYP4F22 (cytochrome P450 family 4 subfamily F member 22): green, (biallelic; Ichthyosis, congenital, autosomal recessive 5, MIM# 604777) PMID:16436457
- DBR1 (debranching RNA lariats 1): amber, (biallelic; Xerosis and growth failure with immune and pulmonary dysfunction syndrome, MIM# 620510) PMID:37656279
- EBP (EBP cholestenol delta-isomerase): green, (x-linked; Chondrodysplasia punctata, X-linked dominant MIM#302960; Conradi-Hunermann syndrome) PMID:10391218 PMID:30135486
- ELOVL1 (ELOVL fatty acid elongase 1): green, (monoallelic; Ichthyotic keratoderma, spasticity, hypomyelination, and dysmorphic facies MIM#618527) PMID:30487246 PMID:29496980
- ELOVL4 (ELOVL fatty acid elongase 4): green, (biallelic; Ichthyosis, spastic quadriplegia, and mental retardation	(MIM#614457)) PMID:22100072 PMID:24571530
- EMP2 (epithelial membrane protein 2): amber, (monoallelic; Ichthyosis, MONDO:0019269, EMP2-related) PMID:40758889
- EPHX3 (epoxide hydrolase 3): green, (biallelic; Ichthyosis MONDO:0019269) PMID:42178907
- ERCC2 (ERCC excision repair 2, TFIIH core complex helicase subunit): green, (biallelic; Trichothiodystrophy 1, photosensitive MIM#601675; photosensitivity, ichthyosis, brittle hair, intellectual impairment, decreased fertility and short stature (PI) PMID:9651581 PMID:30580289
- ERCC3 (ERCC excision repair 3, TFIIH core complex helicase subunit): red, (biallelic; Trichothiodystrophy 2, photosensitive MIM#616390) PMID:9012405 PMID:28913623
- ERO1A (endoplasmic reticulum oxidoreductase 1 alpha): amber, (biallelic; Ichthyosis, keratoderma and bone fragility)
- FDFT1 (farnesyl-diphosphate farnesyltransferase 1): green, (monoallelic; porokeratosis MONDO:0006602, FDFT1-related) PMID:38653249
- FDPS (farnesyl diphosphate synthase): green, (monoallelic; porokeratosis 9, multiple types MONDO:0014713) PMID:26202976 PMID:30561051
- FLG (filaggrin): green, (both monoallelic and biallelic (but biallelic mutations cause a more severe disease form); Ichthyosis vulgaris 146700; {Dermatitis, atopic, susceptibility to, 2} 605803) PMID:17291859 PMID:30681730
- FLG2 (filaggrin 2): green, (biallelic; Peeling skin syndrome 6, MIM#	618084) PMID:29758285 PMID:28884927
- GJB2 (gap junction protein beta 2): green, (monoallelic; Hystrix-like ichthyosis with deafness MIM#602540; Keratitis-ichthyosis-deafness syndrome MIM#148210) PMID:11912510
- GJB3 (gap junction protein beta 3): red, (both monoallelic and biallelic; Erythrokeratodermia variabilis et progressiva 1 MIM#133200)
- GJB4 (gap junction protein beta 4): red, (monoallelic; Erythrokeratodermia variabilis et progressiva 2 MIM#617524)
- GLTP (glycolipid transfer protein): green, (biallelic; Ichthyosis, MONDO:0019269; Epidermal  differentiation disorder) PMID:41642656
- GTF2H5 (general transcription factor IIH subunit 5): amber, (biallelic; Trichothiodystrophy 3, photosensitive MIM#616395) PMID:30359777 PMID:24986372
- KDSR (3-ketodihydrosphingosine reductase): amber, (biallelic; Harlequin ichthyosis) PMID:28774589
- KLK11 (kallikrein related peptidase 11): green, (monoallelic; Ichthyosis with erythrokeratoderma, MIM#	620507) PMID:36689511 PMID:37212630
- KRT1 (keratin 1): green, (monoallelic; Ichthyosis, cyclic, with epidermolytic hyperkeratosis, MIM# 607602; Ichthyosis histrix, Curth-Macklin type, MIM# 146590)
- KRT10 (keratin 10): green, (monoallelic; Ichthyosis, cyclic, with epidermolytic hyperkeratosis, MIM# 607602; Ichthyosis with confetti, MIM# 609165)
- KRT2 (keratin 2): green, (monoallelic; Superficial epidermolytic ichthyosis (SEI) , MIM#146800) PMID:26581228 PMID:22612346
- LIPN (lipase family member N): red, (biallelic; Ichthyosis, congenital, autosomal recessive 8, MIM# 613943) PMID:21439540
- LORICRIN (loricrin cornified envelope precursor protein): green, (monoallelic; Vohwinkel syndrome with ichthyosis, MIM# 604117) PMID:8673107 PMID:9326398
- MBTPS2 (membrane bound transcription factor peptidase, site 2): green, (x-linked; IFAP syndrome with or without BRESHECK syndrome MIM#308205; follicular ichthyosis) PMID:19361614 PMID:21426410
- MSMO1 (methylsterol monooxygenase 1): amber, (biallelic; Microcephaly, congenital cataract, and psoriasiform dermatitis (MIM#616834); MONDO:0014793) PMID:24144731 PMID:21285510
- MVD (mevalonate diphosphate decarboxylase): green, (monoallelic; Porokeratosis 7, multiple types, MIM# 614714; Nonsyndromic genetic hearing loss MONDO:0019497, MVD-related, AR) PMID:30942823 PMID:33491095
- MVK (mevalonate kinase): green, (monoallelic; porokeratosis 3, disseminated superficial actinic type MONDO:0008293) PMID:41240373 PMID:26202976
- NIPAL4 (NIPA like domain containing 4): green, (biallelic; Ichthyosis, congenital, autosomal recessive 6, MIM# 612281) PMID:17557927
- NKPD1 (NTPase KAP family P-loop domain containing 1): red, (monoallelic; lamellar ichthyosis MONDO:0017778) PMID:38642798
- NSDHL (NAD(P) dependent 3-beta-hydroxysteroid dehydrogenase NSDHL): green, (x-linked; CHILD syndrome MIM#308050; Congenital hemidysplasia with ichthyosiform nevus and limb defects) PMID:10710235 PMID:26459993
- PEX7 (peroxisomal biogenesis factor 7): red, (biallelic; Peroxisome biogenesis disorder 9B MIM#614879) PMID:12522768
- PHYH (phytanoyl-CoA 2-hydroxylase): red, (biallelic; Refsum disease MIM#266500) PMID:25604618 PMID:9326940
- PIGL (phosphatidylinositol glycan anchor biosynthesis class L): green, (biallelic; CHIME syndrome, MIM# 280000, MONDO:0010221) PMID:22444671 PMID:31535386
- PMVK (phosphomevalonate kinase): green, (monoallelic; porokeratosis 1, Mibelli type MONDO:0008290) PMID:41240373 PMID:26202976
- PNPLA1 (patatin like domain 1, omega-hydroxyceramide transacylase): green, (biallelic; Ichthyosis, congenital, autosomal recessive 10, MIM# 615024) PMID:22246504 PMID:24344921
- POMP (proteasome maturation protein): green, (biallelic; Keratosis linearis with ichthyosis congenita and sclerosing keratoderma MIM#601952) PMID:20226437 PMID:27503413
- PRSS8 (serine protease 8): amber, (biallelic; ichthyosis MONDO:0019269, PRSS8-related) PMID:36715754
- SDR9C7 (short chain dehydrogenase/reductase family 9C member 7): green, (biallelic; Ichthyosis, congenital, autosomal recessive 13 MIM#617574) PMID:28173123 PMID:28369735
- SERPINB8 (serpin family B member 8): green, (biallelic; Peeling skin syndrome 5 MIM#617115) PMID:27476651
- SLC17A9 (solute carrier family 17 member 9): green, (monoallelic; disseminated superficial actinic porokeratosis MONDO:0019212) PMID:25180256 PMID:25596766
- SLC27A4 (solute carrier family 27 member 4): green, (biallelic; Ichthyosis prematurity syndrome MIM#608649) PMID:12697906 PMID:19631310
- SNAP29 (synaptosome associated protein 29): green, (biallelic; Cerebral dysgenesis, neuropathy, ichthyosis, and palmoplantar keratoderma syndrome (MIM#609528)) PMID:15968592 PMID:21073448
- SPINK5 (serine peptidase inhibitor Kazal type 5): green, (biallelic; Netherton syndrome MIM#256500) PMID:10712206 PMID:15590704
- SREBF1 (sterol regulatory element binding transcription factor 1): green, (monoallelic; IFAP (ichthyosis follicularis, atrichia, and photophobia) syndrome 2, MIM619016; Mucoepithelial dysplasia, hereditary, MIM#158310) PMID:32497488 PMID:31790666
- SREBF2 (sterol regulatory element binding transcription factor 2): amber, (monoallelic; Neurocutaneous syndrome, MONDO:0042983, SREBF2-related) PMID:38847193
- ST14 (ST14 transmembrane serine protease matriptase): green, (biallelic; Ichthyosis, congenital, autosomal recessive 11 MIM#602400) PMID:17273967 PMID:18843291
- STS (steroid sulfatase): green, (x-linked; Ichthyosis, X-linked, MIM# 308100)
- SULT2B1 (sulfotransferase family 2B member 1): green, (biallelic; Ichthyosis, congenital, autosomal recessive 14 MIM#617571) PMID:28575648
- SUMF1 (sulfatase modifying factor 1): green, (biallelic; Multiple sulfatase deficiency MIM#272200; neurologic deterioration with mental retardation) PMID:30124108 PMID:28566233
- TGM1 (transglutaminase 1): green, (biallelic; Ichthyosis, congenital, autosomal recessive 1 (MIM#242300)) PMID:19890349 PMID:24261627
- VPS33B (VPS33B late endosome and lysosome associated): green, (biallelic; Autosomal recessive keratoderma-ichthyosis-deafness) PMID:30561130 PMID:28017832

Panel: Ichthyosis and Porokeratosis
This panel was developed and is maintained by VCGS and RMH. It contains genes that cause non-syndromic and syndromic ichthyosis and porokeratosis.
Parent terms: is a Dermatological disorders
